CTD Gene-Chemical Interactions
Organism: Homo sapiens
Source: Harmonizome
Chemical-gene interactions curated from literature

4'-hydroxyflavanone: AFP, SHBG
  A monohydroxyflavanone that has formula C15H12O3. (Chemical Entities of Biological Interest Ontology, CHEBI_34361)
Devazepide: CCKAR, FOS
  An indolecarboxamide obtained by formal condensation of the carboxy group of indole-2-carboxylic acid with the exocyclic amino group of (3S)-3-amino-1-methyl-5-phenyl-1,3-dihydro-1,4-benzodiazepin-2-one. A cholecystokinin antagonist used for treatment of gastrointestinal disorders. (Chemical Entities of Biological Interest Ontology, CHEBI_4460)
2-Chloroadenosine: ADORA3
isofenphos: AR, ESR1, NR1I2
  A salicylate that has formula C15H24NO4PS. (Chemical Entities of Biological Interest Ontology, CHEBI_6009)
2',5'-dideoxyadenosine: GAST
Menhaden oil: IFNG, IL12A, IL12B
transplatin: APEX1, BRCA1, FOS, JUN
  A diamminedichloroplatinum compound in which the two ammine ligands and two chloro ligands are oriented in a trans planar configuration around the central platinum ion. Unlike its cis-isomer, cisplatin, it does not exhibit any useful pharmacological effect and is toxic. (Chemical Entities of Biological Interest Ontology, CHEBI_35852)
quercetin 3-O-glucuronide: TNF, TNFSF11, VCAM1
leptophos oxon: ACHE, BCHE
mannosamine: ADAMTS5
Chitin: CHIT1
  An aminoglycan consisting of beta-(1->4)-linked N-acetyl-D-glucosamine residues. (Chemical Entities of Biological Interest Ontology, CHEBI_17029)
CP 55244: CNR1
Edrophonium: ACHE
CP 199330: CYSLTR1
Naled: ACHE, APEH
  A dialkyl phosphate that has formula C4H7Br2Cl2O4P. (Chemical Entities of Biological Interest Ontology, CHEBI_38729)
ZSTK474: AKT1, PIK3CA, PIK3CB, PIK3CD
hexaconazole: CYP19A1, CYP51A1, RORA, RORC, SOX17
  A racemate comprising equimolar amounts of (R)- and (S)-hexaconazole. An agricultural fungicide introduced in the 1980s, it is not approved for use within the European Union. (Chemical Entities of Biological Interest Ontology, CHEBI_81766)
Xylazine: ADRA2A
olaparib: BAP1, MLH1, MSH2, MSH3
  A member of the class of N-acylpiperazines obtained by formal condensation of the carboxy group of 2-fluoro-5-[(4-oxo-3,4-dihydrophthalazin-1-yl)methyl]benzoic acid with the free amino group of N-(cyclpropylcarbonyl)piperazine. (Chemical Entities of Biological Interest Ontology, CHEBI_83766)
CGP 55845A: GABBR1, GABBR2
potassium octatitanate: CALCA
MF101 extract: CREBBP, ESR1, ESR2, NCOA2
Adenosine Monophosphate: ALDH1A1, NUDT10, NUDT11
TMC 120A: CXCL2
ammonium hexachloroplatinate: CD86, CXCL8
  A salt comprising separate ammonium cations and octahedral [PtCl6](2-) anions. (Chemical Entities of Biological Interest Ontology, CHEBI_59604)
flusilazole: CYP19A1, CYP51A1, PPARD, SOX17
  A organosilicon compound that is dimethylsilane in which the hydrogens attached to the silicon are replaced by p-fluorophenyl groups and a hydrogen attached to one of the methyl groups is replaced by a 1H-1,2,4-triazol-1-yl group. It is a broad-sepctrum fungicide used to protect a variety of crops. (Chemical Entities of Biological Interest Ontology, CHEBI_81922)
Chromones: AKT1, CALR
  A chromenone that consists of a 1,4-benzopyrone skeleton and its substituted derivatives thereof. (Chemical Entities of Biological Interest Ontology, CHEBI_23238)
nitazoxanide: ATF4, EIF2A, EIF2AK2, IFNA2
tyrphostin 47: CACNA1H, IGF1R
naphthyl sulfate: SLC22A11, SLC22A9
